FBLIM1
Homo sapiens, Harmonizome dataset Pathway Commons Protein-Protein Interactions

filamin binding LIM protein 1. This gene encodes a protein with an N-terminal filamin-binding domain, a central proline-rich domain, and, multiple C-terminal LIM domains. This protein localizes at cell junctions and may link cell adhesion structures to the actin cytoskeleton. This protein may be involved in the assembly and stabilization of actin-filaments and likely plays a role in modulating cell adhesion, cell morphology and cell motility. This protein also localizes to the nucleus and may affect cardiomyocyte differentiation after binding with the CSX/NKX2-5 transcription factor. Alternative splicing results in multiple transcript variants encoding different isoforms. [provided by RefSeq, Jul 2008] (NCBI Entrez Gene Database, 54751)

Link: http://www.ncbi.nlm.nih.gov/gene/54751
Set type: interacting protein
Association: protein-protein associations from low-throughput or high-throughput protein-protein interaction data
Measurement: association by data aggregation

Genes (3):
- FERMT2 (FERM domain containing kindlin 2)
- FLNA (filamin A)
- FLNB (filamin B)
